Relations of Homo sapiens DNAJB12 in curated interaction databases, through Pathway Commons

DNAJB12 interacts with ABHD12 (BioGRID) [PMID 33957083]; ADIPOR2 (BioGRID) [PMID 35993436]; AHCY (IntAct) [PMID 28877994]; ALK (IntAct/BioGRID) [PMID 35384245]; AMBRA1 (BioGRID) [PMID 30166453]; APP (IntAct/BioGRID) [PMID 25959826, 33957083]; BAG2 (BioGRID) [PMID 33957083]; BAG4 (IntAct/BioGRID) [PMID 25036637]; BAG5 (BioGRID) [PMID 33957083]; BAG6 (BioGRID) [PMID 33957083]; BCAP31 (BioGRID) [PMID 33957083]; BRCA1 (BioGRID) [PMID 34591612]; BRD4 (BioGRID) [PMID 32416067]; BTF3 (BioGRID) [PMID 35271311]; C9orf78 (BioGRID) [PMID 35241646]; CABYR (BioGRID) [PMID 33961781]; CALR (BioGRID) [PMID 33957083]; CALR3 (BioGRID) [PMID 34079125]; CALU (BioGRID) [PMID 33957083]; CANX (BioGRID) [PMID 33957083, 35271311]; CAPZB (BioGRID) [PMID 35271311]; CCDC47 (BioGRID) [PMID 35271311]; CCNF (BioGRID) [PMID 36114006]; CD74 (IntAct/BioGRID) [PMID 30833792]; CDK9 (BioGRID) [PMID 27684187].
DNAJB12 interacts with CFTR (IntAct/BioGRID) [PMID 26618866, 36012204]; CKAP4 (BioGRID) [PMID 33957083]; CLCC1 (BioGRID) [PMID 33957083]; CLEC16A (BioGRID) [PMID 36538041]; CLPTM1L (BioGRID) [PMID 33957083]; CLUAP1 (BioGRID) [PMID 29615496]; CNGA4 (BioGRID) [PMID 33961781]; COLGALT1 (BioGRID) [PMID 33957083]; CRBN (BioGRID) [PMID 24292625]; CTSS (BioGRID) [PMID 34709727]; CTTN (IntAct) [PMID 28877994]; CUL3 (BioGRID) [PMID 35563538]; DDOST (BioGRID) [PMID 33957083, 35271311]; DERL1 (BioGRID) [PMID 34079125]; DIAPH1 (BioGRID) [PMID 35271311]; DNAJA1 (BioGRID) [PMID 33957083]; DNAJB1 (BioGRID) [PMID 33957083]; DNAJB11 (BioGRID) [PMID 33957083]; DNAJB14 (BioGRID) [PMID 33957083]; DNAJB5 (BioGRID) [PMID 33957083]; DNAJB6 (BioGRID) [PMID 33957083]; DNAJB8 (BioGRID) [PMID 33957083]; DNAJC3 (BioGRID) [PMID 33957083]; DNAJC7 (BioGRID) [PMID 33957083, 35271311]; DSTN (BioGRID) [PMID 22939629].
DNAJB12 interacts with E2F4 (BioGRID) [PMID 35253629]; ECH1 (IntAct) [PMID 29426014]; EDEM1 (BioGRID) [PMID 32423001, 33671632]; EFTUD2 (BioGRID) [PMID 28515276]; EGFR (BioGRID) [PMID 23956138]; EGLN3 (BioGRID) [PMID 26972000]; EMC1 (BioGRID) [PMID 33957083]; EMD (BioGRID) [PMID 33957083]; ENG (IntAct/BioGRID) [PMID 31540324]; EPHA10 (IntAct/BioGRID) [PMID 35384245]; ERBB2 (IntAct/BioGRID) [PMID 35384245]; ESR1 (IntAct/BioGRID) [PMID 31527615]; ESR2 (BioGRID) [PMID 29509190]; EXT2 (BioGRID) [PMID 33957083]; EYA2 (BioGRID) [PMID 27432908]; FBXO7 (BioGRID) [PMID 27503909]; FZR1 (BioGRID) [PMID 33306668]; GANAB (BioGRID) [PMID 33957083]; GATD3 (BioGRID) [PMID 32877691]; GPR182 (BioGRID) [PMID 33961781]; GRAMD1A (BioGRID) [PMID 33957083]; GRPEL1 (BioGRID) [PMID 33957083]; HIF1AN (BioGRID) [PMID 26972000]; HLA-C (BioGRID) [PMID 33957083]; HNF4A (BIND) [PMID 14988562].
DNAJB12 interacts with HNRNPL (BioGRID) [PMID 28611215]; HSP90B1 (BioGRID) [PMID 33957083]; HSPA1A (BioGRID) [PMID 33957083]; HSPA1B (BioGRID) [PMID 33957083]; HSPA1L (BioGRID) [PMID 33957083]; HSPA2 (BioGRID) [PMID 26344197, 33957083]; HSPA5 (BioGRID) [PMID 33957083]; HSPA7 (BioGRID) [PMID 33957083]; HSPA8 (BioGRID) [PMID 22939629, 25036637, 26344197, 27684187, 33957083]; HSPA9 (BioGRID) [PMID 26344197, 33957083]; HYOU1 (BioGRID) [PMID 33957083]; IGF1R (IntAct/BioGRID) [PMID 35384245]; INS (BioGRID) [PMID 32457219]; IRAK1 (IntAct/BioGRID) [PMID 32707033]; KIF14 (BioGRID) [PMID 31586073]; KLHL29 (BioGRID) [PMID 24778252]; LAMB1 (BioGRID) [PMID 33957083]; LMAN1 (BioGRID) [PMID 33957083]; LMBR1L (BioGRID) [PMID 31073040]; LMNA (BioGRID) [PMID 32344865]; LRPAP1 (BioGRID) [PMID 33957083]; LRRC59 (BioGRID) [PMID 34079125]; M6PR (BioGRID) [PMID 33957083]; MAGT1 (BioGRID) [PMID 33957083]; MAP1B (BioGRID) [PMID 35777956].
DNAJB12 interacts with MAPK6 (IntAct/BioGRID) [PMID 26972000]; MARCHF4 (BioGRID) [PMID 32614325]; MIA3 (BioGRID) [PMID 33957083]; MME (IntAct/BioGRID) [PMID 17342744]; MYC (IntAct/BioGRID) [PMID 21150319]; NAAA (BioGRID) [PMID 33961781]; NAPA (IntAct) [PMID 28877994]; NAPG (IntAct) [PMID 28877994]; NPC1 (BioGRID) [PMID 33144569]; NTRK1 (IntAct/BioGRID) [PMID 35384245]; NTRK3 (IntAct/BioGRID) [PMID 35384245]; NUCB2 (BioGRID) [PMID 33957083]; NUP210 (BioGRID) [PMID 33957083]; OST4 (BioGRID) [PMID 35271311]; P2RY6 (IntAct/BioGRID) [PMID 30833792]; P4HB (BioGRID) [PMID 33957083]; PDIA3 (BioGRID) [PMID 33957083]; PDIA4 (BioGRID) [PMID 33957083]; PDIA6 (BioGRID) [PMID 33957083]; PHGDH (IntAct) [PMID 28877994]; PIGH (BioGRID) [PMID 33961781]; PLEKHA4 (BioGRID) [PMID 31091453]; PLEKHA7 (IntAct) [PMID 28877994]; PLOD1 (BioGRID) [PMID 33957083]; PLOD3 (BioGRID) [PMID 33957083].
DNAJB12 interacts with PPIB (BioGRID) [PMID 33957083]; PRKCSH (BioGRID) [PMID 33957083]; PRKN (BioGRID) [PMID 35256949]; PSEN1 (IntAct/BioGRID) [PMID 25959826]; PTPRO (BioGRID) [PMID 27432908]; RCN1 (BioGRID) [PMID 33957083]; RCN2 (BioGRID) [PMID 33957083]; RER1 (BioGRID) [PMID 35271311]; RIGI (BioGRID) [PMID 32513696]; RIPK4 (IntAct/BioGRID) [PMID 26972000]; RNF4 (BioGRID) [PMID 29180619]; RNF41 (BioGRID) [PMID 29560723]; RNF43 (BioGRID) [PMID 35676246]; RNF5 (BioGRID) [PMID 34272738]; RPN1 (IntAct/BioGRID) [PMID 28877994, 32788342, 33957083, 34079125, 35271311]; RPN2 (BioGRID) [PMID 35271311]; RPRD1B (IntAct) [PMID 28877994]; RPSA (IntAct) [PMID 28877994]; RRBP1 (IntAct) [PMID 28877994]; RSPRY1 (IntAct) [PMID 28877994]; SAFB (IntAct) [PMID 28877994]; SDC4 (IntAct) [PMID 28877994]; SDF4 (BioGRID) [PMID 33957083]; SEC13 (IntAct) [PMID 28877994]; SEC23A (IntAct) [PMID 28877994].
DNAJB12 interacts with SEC23B (IntAct) [PMID 28877994]; SEC24C (IntAct) [PMID 28877994]; SEC61B (BioGRID) [PMID 34079125]; SEH1L (IntAct) [PMID 28877994]; SELENOT (BioGRID) [PMID 33957083]; SEMA7A (IntAct) [PMID 28877994]; SEPHS1 (IntAct) [PMID 28877994]; SEPTIN2 (IntAct) [PMID 28877994]; SEPTIN7 (IntAct) [PMID 28877994]; SERPINH1 (IntAct) [PMID 28877994]; SET (IntAct) [PMID 28877994]; SETD1A (IntAct) [PMID 28877994]; SF1 (IntAct) [PMID 28877994]; SFPQ (IntAct) [PMID 28877994]; SGF29 (IntAct) [PMID 28877994]; SGTA (IntAct/BioGRID) [PMID 25036637, 28877994]; SH3GL1 (IntAct) [PMID 28877994]; SH3KBP1 (IntAct) [PMID 28877994]; SHKBP1 (IntAct) [PMID 28877994]; SIPA1L3 (IntAct) [PMID 28877994]; SLBP (IntAct) [PMID 28877994]; SLC15A3 (IntAct/BioGRID) [PMID 30833792]; SLC16A11 (IntAct) [PMID 28666119]; SMN1 (IntAct) [PMID 28877994]; SMN2 (IntAct) [PMID 28877994].
DNAJB12 interacts with SMTN (IntAct) [PMID 28877994]; SNRNP70 (IntAct) [PMID 28877994]; SNW1 (IntAct) [PMID 28877994]; SNX9 (IntAct) [PMID 28877994]; SORBS1 (IntAct) [PMID 28877994]; SORBS2 (IntAct) [PMID 28877994]; SPINT1 (IntAct) [PMID 28877994]; SPTAN1 (IntAct) [PMID 28877994]; SPTBN1 (IntAct) [PMID 28877994]; SQSTM1 (IntAct) [PMID 28877994]; SRC (IntAct) [PMID 28877994]; SRRM2 (IntAct) [PMID 28877994]; SRRT (IntAct) [PMID 28877994]; SSR1 (IntAct) [PMID 28877994]; ST13 (BioGRID) [PMID 33957083]; STIP1 (BioGRID) [PMID 33239621, 33957083]; STOML2 (IntAct) [PMID 28877994]; STON2 (IntAct) [PMID 28877994]; STT3A (BioGRID) [PMID 33957083]; STT3B (BioGRID) [PMID 33957083]; STUB1 (BioGRID) [PMID 33957083]; SUN1 (BioGRID) [PMID 33957083]; SYNE3 (BioGRID) [PMID 34079125]; TAP2 (BioGRID) [PMID 35961308]; TGOLN2 (BioGRID) [PMID 35696571].
DNAJB12 interacts with TMED10 (BioGRID) [PMID 35271311]; TMEM106B (BioGRID) [PMID 33545068]; TNFRSF1A (IntAct) [PMID 14743216]; TPT1 (BioGRID) [PMID 28846114]; TRIM67 (BioGRID) [PMID 36215168]; TTC1 (BioGRID) [PMID 33957083]; TUBB6 (BioGRID) [PMID 33957083]; TUSC2 (BioGRID) [PMID 33961781]; UGGT1 (BioGRID) [PMID 33957083]; UGGT2 (BioGRID) [PMID 33957083]; UNC93B1 (IntAct/BioGRID) [PMID 30833792]; VAPA (BioGRID) [PMID 34079125]; YME1L1 (BioGRID) [PMID 33957083]; ZRANB1 (BioGRID) [PMID 35944360].